GLIS3 (GLIS family zinc finger 3)
Homo sapiens, ChEA3 tissue library, retina

Content: genes co-expressed with the factor in samples of this tissue

Co-expressed genes (300):
C6orf132, INPP4B, RBMS3, DOCK5, ARAP2, DRAM1, GPRC5A, NT5DC3, STXBP6, IL17RA, FOSL2, PSG9, PSG5, SAMD4A, VGLL3, TPST2, CEACAMP10, TMEM217, LATS2, LPP, KRT80, TRIM56, POPDC1, DTX3L, PSG1,
EXPH5, ZSCAN22, MICALL1, SLC9D1, ANXA3, DAW1, PSG7, SPECC1, SLC41A2, ELF4, RIN3, GNPTAB, AP1S3, GID4, NFATC2, BMPER, CEACAMP4, HEATR9, NABP1, PPP1R13L, PSG6, JHY, RFLNB, HSPG2, ATP13A3,
DOCK6, TIPE3, APBA3, PSG8, DDX43, SH3RF2, HRK, LGALS2, DCDC2, PRXL2C, PEDS1, TMBIM1, CD2AP, FGF2, MLXIP, BNC2, UTRN, PNPO, PHLDB2, CHMP4C, PLD1, OOEP, CYTH3, ITGA1, PGM5,
SLC9C1, PHLDB1, ACTR3C, ANXA4, CRIM1, PABPC1, DOCK2, STAP2, PSG10P, MR1, VSIR, CEACAMP8, TRIM5, SGMS2, PSG3, RUNX1, GNG12, IQGAP1, ASCC2, MYADM, IHO1, ATL3, NFIC, PHACTR2, FOLR3,
PAQR5, USP40, PLEKHH2, TRIM58, ERAP2, SLIT3, ELF1, RHOJ, SWAP70, NBPF10, CDC42EP1, EXT1, GDF5-AS1, GPR157, PKP2, SLC35E1, TUFT1, PALLD, MDM2, OXTR, ADAMTS5, AP3B1, BOK, CGB7, SSH1,
RAPH1, CEACAM19, FOXP1, FGF5, SNX33, CLIP1, WIPF1, ITPRIPL2, FOXQ1, LRRFIP1, PTPRJ, IFIH1, PTGIS, PITPNM3, CEACAMP9, EPN1, RPEP4, PRRG1, APOBEC3F, FNDC3B, SAMD4B, FLRT2, LRP1, IL1RAP, NPTXR,
ABCB5, MEIOC, P2RX4, LARP4B, CPD, EIF1AD, EEF1AKMT3, INSYN2B, OCLN, LYL1, LRRC2, MYH9, AOPEP, LRMDA, ZC3HAV1, RAB29, RNF144B, CEACAMP11, PXDC1, RBMS2, SLC22A5, USP25, RP11-170N16.2, ANKRD30B, MYO1C,
HLA-V, DGKA, TOR1AIP2, SCX, ARHGAP31, IRS2, DSC2, PROSER3, PARP14, WWC2, ERVMER34-1, C22orf23, C10orf62, PKNOX2, RASSF3, TGFB2, DSE, SLC30A4, FBXW10B, CEACAMP7, LPIN1, KLHL36, DPYD, TRIM38, LSM3P4,
HSPB2-C11orf52, RP11-640B6.1, RP11-715F3.1, ENPP1, RPL31P60, IGF2R, SNAP29, NPC1, ST3GAL6, SPPL2A, MTAP, ZMAT3, SP100, ALOX12, DUSP7, ANXA11, CTF2P, SLC35D4, TMEM63A, BROX, PTPRB, TMEM92, PRSS16, OR2A1, FBXL18,
ETS1, WIPI1, UACA, AC234582.1, TMED5, TMC7, GCLM, PAWR, SLC47A1P1, PSG4, COA8, ARHGAP17, MORF4L2P1, VAMP3, NPLOC4, RPS6P8, ARFGEF3, FABP5P5, LHFPL2, LTBR, HNF4G, ARID5B, PDGFC, IL10RB, SATB2,
ELK4, SLC30A7, PGPEP1, RAB23, SYNPO, PSG11, PEX26, SLITRK4, RP11-115P21.1, RHBDL2, PTPN14, HPSE, MARVELD2, SLC12A8, EHHADH, WNT2B, RDH13, SLC25A43, KIF13A, ACADL, DNAI3, ASCC3, TP53, TES, C3orf52,
NBPF2P, EVC2, RAB21, CEACAMP6, DIO2, ADRB2, PPP1R3B, PRR19, EDA2R, SLC30A3, FLNC, F11R, SEC23IP, LAMP1, ARHGEF10, HEATR5A, HOOK2, KCNK6, NUDT19, KDELR1, PARP4, CDH17, SIRPA, RNF217, AGO2
